Organism: Danio rerio
Source: FishEnrichr library GO Biological Process 2018
Set type: genes annotated to a Gene Ontology biological process

Genes (51):
aimp1a, eef1a1a, eef1a1b, eef1a1l1, eef1a2, eef1g, eef2a, eef2b, eif4ba, eif4bb, eif4h, gspt1, gspt1l, gtpbp1l, hars, hbs1l, hspa14, mrpl1, mrpl10, mrpl16, mrpl2, mrpl55, mtrf1l, nhp2, pelo,
rpl10a, rpl22l1, rpl35a, rpl6, rpl7, rpl8, rpl9, rplp0, rplp1, rps21, rps23, rps28, rpsa, rsl1d1, rsl24d1, rwdd1, si:dkey-17e16, snu13a, snu13b, srbd1, tars3, tma7, tufm, vars1, vars2,
yars1

Gene set: translation (GO:0006412)
